Organism: Homo sapiens
Source: Harmonizome dataset DisGeNET Gene-Disease Associations
Set type: disease
Association: gene-disease associations curated from genetic association studies
Measurement: genetic association by data aggregation from genome-wide association and other genetic association studies

Genes (12):
RPS19 NOG KMT2A PAX1 MEOX1 DKK1 MYO18B GDF3 MYH3 GDF6 GDF1 TBX2

Gene list: Klippel-Feil Syndrome
A physical disorder that has_material_basis_in abnormal segmentation of the vertebra during fetal development which results_in fusion located_in cervical vertebra. (Human Disease Ontology, DOID_10426)
Link: https://www.disgenet.org/browser/0/1/0/C0022738
